Organism: Homo sapiens
Source: Harmonizome dataset HMDB Metabolites of Enzymes
Set type: metabolite
Association: protein-metabolite associations by manual literature curation
Measurement: association by literature curation

Genes (34):
- APOA1 (apolipoprotein A1)
- APOA4 (apolipoprotein A4)
- APOA5 (apolipoprotein A5)
- APOB (apolipoprotein B)
- APOC3 (apolipoprotein C3)
- APOE (apolipoprotein E)
- CD36 (CD36 molecule (CD36 blood group))
- CEL (carboxyl ester lipase)
- CES1 (carboxylesterase 1)
- CETP (cholesteryl ester transfer protein)
- CPT1A (carnitine palmitoyltransferase 1A)
- CPT1B (carnitine palmitoyltransferase 1B)
- CPT2 (carnitine palmitoyltransferase 2)
- DGAT1 (diacylglycerol O-acyltransferase 1)
- DGAT2 (diacylglycerol O-acyltransferase 2)
- LIPA (lipase A, lysosomal acid type)
- LIPC (lipase C, hepatic type)
- LIPE (lipase E, hormone sensitive type)
- LIPF (lipase F, gastric type)
- LIPG (lipase G, endothelial type)
- LPL (lipoprotein lipase)
- MGLL (monoglyceride lipase)
- MOGAT1 (monoacylglycerol O-acyltransferase 1)
- MOGAT2 (monoacylglycerol O-acyltransferase 2)
- MOGAT3 (monoacylglycerol O-acyltransferase 3)
- MTTP (microsomal triglyceride transfer protein)
- P4HB (prolyl 4-hydroxylase subunit beta)
- PLB1 (phospholipase B1)
- PNLIP (pancreatic lipase)
- PNLIPRP1 (pancreatic lipase related protein 1)
- PNLIPRP2 (pancreatic lipase related protein 2 (gene/pseudogene))
- PNPLA3 (patatin like domain 3, 1-acylglycerol-3-phosphate O-acyltransferase)
- PNPLA4 (patatin like domain 4, phospholipase and triacylglycerol lipase)
- SLC27A1 (solute carrier family 27 member 1)

Set: TG(20:1(11Z)/18:0/20:3n6)
Link: http://www.hmdb.ca/metabolites/HMDB50364
